Set: abnormal plasmacytoid dendritic cell morphology
Species: Mus musculus (genes given as human orthologs)
Database: Harmonizome dataset MPO Gene-Phenotype Associations
Description: any structural anomaly of phagocytic dendritic cells that are morphologically similar to plasma cells, but do not express B lineage markers, and produce large amounts of alpha/beta interferons (IFN-/) in response to viral and bacterial stimuli; plasmacytoid dendritic cells are found in the thymic medulla and lymph node T cell areas and are responsible for immune tolerance (Mammalian Phenotype Ontology, MP_0004242)
Link: http://www.informatics.jax.org/searches/Phat.cgi?id=MP:0004242
Set type: phenotype
Association: gene-phenotype associations from phenotyping studies of knockout mice
Measurement: association by various assays depending on phenotype

Genes (11):
FLT3LG, SPPL2A, GPR183, NFKB2, STAT2, IKZF1, FLT3, PTPRC, BCL3, IRF4, BCL11A
